Phenotype: inviable after spore germination with elongated germ tube
Species: Schizosaccharomyces pombe
Database: PomBase single-locus phenotype annotations
Description: A phenotype in which a spore germinates to produce an elongated germ tube, and does not go on to give rise to a viable cell population.
Identifier: FYPO:0000314
Synonyms: inviable after spore germination, elongated cell; inviable following spore germination with elongated germ tube; inviable germinated spore with elongated germ tube; lethal after spore germination with elongated germ tube
Parent terms: is a inviable elongated vegetative cell; is a inviable after spore germination with abnormal germ tube morphology
Child terms with annotated genes: inviable after spore germination, without cell division, with elongated germ tube (68); inviable after spore germination, single cell division, with elongated germ tube (4)

Genes whose perturbation gives this phenotype (110):
- ark1 (aurora kinase): ark1delta (deletion, microscopy) PMID:23697806
- asi1 (protein asi1): asi1delta (deletion, microscopy) PMID:23697806
- brr6 (nuclear envelope protein Brr6/Brl1): brr6delta (deletion, microscopy) PMID:23697806
- cbc1 (nuclear cap-binding complex large subunit): cbc1delta (deletion, microscopy) PMID:23697806
- cbf5 (pseudouridylate synthase Cbf5): cbf5delta (deletion, microscopy) PMID:23697806
- cdc1 (DNA-directed DNA polymerase delta subunit Cdc1): cdc1delta (deletion, microscopy) PMID:23697806
- cdc10 (DNA-binding transcription factor, MBF transcription factor complex subunit Cdc10): cdc10delta (deletion, microscopy) PMID:23697806
- cdc11 (SIN component scaffold protein cdc11): cdc11delta (deletion, microscopy) PMID:23697806
- cdc14 (SIN component Cdc14): cdc14delta (deletion, microscopy) PMID:23697806
- cdc15 (F-BAR domain protein Cdc15): cdc15delta (deletion, microscopy) PMID:23697806
- cdc17 (ATP-dependent DNA replication ligase Cdc17): cdc17delta (deletion, microscopy) PMID:23697806
- cdc2 (cyclin-dependent protein kinase Cdk1/Cdc2): cdc2delta (deletion, microscopy) PMID:23697806
- cdc20 (DNA polymerase epsilon catalytic subunit Cdc20): cdc20delta (deletion, microscopy) PMID:23697806
- cdc22 (ribonucleoside reductase large subunit Cdc22): cdc22delta (deletion, microscopy) PMID:23697806
- cdc24 (DNA replication protein Cdc24): cdc24delta (deletion, microscopy) PMID:23697806
- cdc25 (protein tyrosine phosphatase Cdc25): cdc25delta (deletion, microscopy) PMID:23697806
- cdc27 (DNA polymerase delta subunit Cdc27): cdc27delta (deletion, microscopy) PMID:23697806
- cdc28 (ATP-dependent RNA helicase Cdc28): cdc28delta (deletion, microscopy) PMID:23697806
- cdc5 (splicing factor Cdc5): cdc5delta (deletion, microscopy) PMID:23697806
- cdc6 (DNA-directed DNA polymerase delta Cdc6): cdc6delta (deletion, microscopy) PMID:23697806
- cdc7 (serine/threonine protein kinase SIN pathway Cdc7): cdc7delta (deletion, microscopy) PMID:23697806
- cnd1 (condensin complex non-SMC subunit Cnd1): cnd1delta (deletion, microscopy) PMID:23697806
- cnd3 (condensin complex non-SMC subunit Cnd3): cnd3delta (deletion, microscopy) PMID:23697806
- crm1 (karyopherin/importin beta family nuclear export signal receptor Crm1): crm1delta (deletion, microscopy) PMID:23697806
- cut1 (separase): cut1delta (deletion, microscopy) PMID:23697806
- cut3 (condensin complex SMC subunit Smc4): cut3delta (deletion, microscopy) PMID:23697806
- cwf2 (active spliceosome conformation promoter Cwf2): cwf2delta (deletion, microscopy) PMID:23697806
- cwf23 (DNAJ domain protein Cwf23): cwf23delta (deletion, microscopy) PMID:23697806
- cwf3 (protein Cwf3): cwf3delta (deletion, microscopy) PMID:23697806
- cwf4 (protein Cwf4): cwf4delta (deletion, microscopy) PMID:23697806
- cwf5 (Prp19 complex subunit, RNA-binding Cwf5): cwf5delta (deletion, microscopy) PMID:23697806
- dcp2 (mRNA-decapping complex catalytic subunit Dcp2): dcp2delta (deletion, microscopy) PMID:23697806
- ddx27 (ATP-dependent RNA helicase DDX27): ddx27delta (deletion, microscopy) PMID:23697806
- dfp1 (Hsk1-Dfp1 kinase complex regulatory subunit Dfp1): dfp1delta (deletion, microscopy) PMID:23697806
- dim1 (U4/U6-U5 snRNP complex subunit Dim1): dim1delta (deletion, microscopy) PMID:23697806
- dis3 (3'-5' exoribonuclease subunit Dis3): dis3delta (deletion, microscopy) PMID:23697806
- dna2 (DNA replication endonuclease-helicase Dna2): dna2delta (deletion, microscopy) PMID:23697806
- dpb2 (DNA polymerase epsilon catalytic subunit B Dpb2): dpb2delta (deletion, microscopy) PMID:23697806
- dut1 (deoxyuridine 5'-triphosphate nucleotidohydrolase): dut1delta (deletion, microscopy) PMID:23697806
- etd1 (Spg1-binding protein Etd1): etd1delta (deletion, microscopy) PMID:23697806
- gcv3 (glycine decarboxylase complex subunit H): gcv3delta (deletion, microscopy) PMID:23697806
- hsk1 (Dbf4(Dfp1)-dependent protein kinase Hsk1): hsk1delta (deletion, microscopy) PMID:23697806
- imp4 (U3 snoRNP-associated protein Imp4): imp4delta (deletion, microscopy) PMID:23697806
- ini1 (RING finger-like protein Ini1): ini1delta (deletion, microscopy) PMID:23697806
- lea1 (U2 snRNP-associated protein Lea1): lea1delta (deletion, microscopy) PMID:23697806
- lsm4 (U6 snRNP-associated protein Lsm4): lsm4delta (deletion, microscopy) PMID:23697806
- lsm6 (U6 snRNP-associated protein Lsm6): lsm6delta (deletion, microscopy) PMID:23697806
- lsm7 (U6 snRNP-associated protein Lsm7): lsm7delta (deletion, microscopy) PMID:23697806
- mcb1 (mini-chromosome maintenance complex-binding protein mcb1): mcb1delta (deletion, microscopy) PMID:23697806
- mcm3 (MCM DNA helicase complex subunit Mcm3): mcm3delta (deletion, microscopy) PMID:23697806
- mcm4 (MCM DNA helicase complex subunit Mcm4): mcm4delta (deletion, microscopy) PMID:23697806; mcm4delta (deletion, microscopy) PMID:8631307
- mcm5 (MCM DNA helicase complex subunit Mcm5): mcm5delta (deletion, microscopy) PMID:23697806
- mcm6 (MCM DNA helicase complex subunit Mcm6): mcm6delta (deletion, microscopy) PMID:23697806
- mcm7 (DNA replication licensing factor Mcm7): mcm7delta (deletion, microscopy) PMID:23697806
- mob1 (Sid2-Mob1 kinase complex regulatory subunit Mob1): mob1delta (deletion, microscopy) PMID:23697806
- mog1 (Ran GTPase-binding protein Mog1): mog1delta (deletion, microscopy) PMID:23697806
- msl1 (U2 snRNP-associated protein Msl1): msl1delta (deletion, microscopy) PMID:23697806
- ned1 (lipin, phosphatidate phosphatase Ned1): ned1delta (deletion, microscopy) PMID:23697806
- nop9 (RNA-binding protein Nop9): nop9delta (deletion, microscopy) PMID:23697806
- ntr1 (RNA-binding splicing factor): ntr1delta (deletion, microscopy) PMID:23697806
- nuc2 (anaphase-promoting complex TPR lobe subcomplex subunit Apc3): nuc2delta (deletion, microscopy) PMID:23697806
- nup146 (nucleoporin, WD repeat Nup146): nup146delta (deletion, microscopy) PMID:23697806
- nup97 (nuclear pore complex component nup97): nup97delta (deletion, microscopy) PMID:23697806
- nxt2 (nuclear import protein Nxt2): nxt2delta (deletion, microscopy) PMID:23697806
- orc2 (origin recognition complex subunit Orc2): orc2delta (deletion, microscopy) PMID:23697806
- pcn1 (DNA polymerase delta processivity factor): pcn1delta (deletion, microscopy) PMID:23697806; pcn1delta (deletion, microscopy) PMID:8663159
- pfh1 (DNA repair and recombination protein): pfh1delta (deletion, microscopy) PMID:23697806
- pic1 (INCENP-like protein Pic1): pic1delta (deletion, microscopy) PMID:23697806
- plo1 (Polo kinase Plo1): plo1delta (deletion, microscopy) PMID:23697806
- pop100 (Rnase P/MRP subunit): pop100delta (deletion, microscopy) PMID:23697806
- ppc89 (protein Ppc89): ppc89delta (deletion, microscopy) PMID:23697806
- pre4 (proteasome core particle subunit beta 7): pre4delta (deletion, microscopy) PMID:23697806
- prp1 (U4/U6-U5 snRNP complex subunit Prp1): prp1delta (deletion, microscopy) PMID:23697806
- prp19 (E3 ubiquitin-protein ligase PRP19): prp19delta (deletion, microscopy) PMID:23697806
- prp24 (RNA-binding protein Prp24): prp24delta (deletion, microscopy) PMID:23697806
- prp3 (U4/U5/U6 small nuclear ribonucleoprotein complex subunit Prp3): prp3delta (deletion, microscopy) PMID:23697806
- prp31 (U4/U6-U5 snRNP complex subunit Prp31): prp31delta (deletion, microscopy) PMID:23697806
- prp5 (Prp19 complex WD repeat protein Prp5): prp5delta (deletion, microscopy) PMID:23697806
- pst1 (Clr6 I prime and Rpd3L histone deacetylase complex subunit Pst1): pst1delta (deletion, microscopy) PMID:23697806
- ptr1 (E3 ubiquitin-protein ligase): ptr1delta (deletion, microscopy) PMID:23697806
- rcl1 (rRNA processing protein): rcl1delta (deletion, microscopy) PMID:23697806
- rna4 (Prp4 family U4/U5/U6 small nuclear ribonucleoprotein complex subunit): rna4delta (deletion, microscopy) PMID:23697806
- rng2 (IQ motif containing GTPase activating protein): rng2delta (deletion, microscopy) PMID:23697806
- rng3 (UCS-domain protein Rng3): rng3delta (deletion, microscopy) PMID:23697806
- rpa43 (DNA-directed RNA polymerase I subunit Rpa43): rpa43delta (deletion, microscopy) PMID:23697806
- rpb11 (DNA-directed RNA polymerase II core subunit Rpb11): rpb11delta (deletion, microscopy) PMID:23697806
- rpc19 (DNA-directed RNA polymerase I and III subunit Rpc19): rpc19delta (deletion, microscopy) PMID:23697806
- rpn12 (proteasome regulatory particle lid subunit RPN12): rpn12delta (deletion, microscopy) PMID:23697806
- rrn6 (RNA polymerase I transcription factor subunit Rrn6): rrn6delta (deletion, microscopy) PMID:23697806
- rrp4 (exosome subunit Rrp4): rrp4delta (deletion, microscopy) PMID:23697806
- rrp45 (exosome subunit Rrp45): rrp45delta (deletion, microscopy) PMID:23697806
- saf2 (splicing-associated factor Saf2): saf2delta (deletion, microscopy) PMID:23697806
- sak1 (DNA-binding transcription factor Sak1): sak1delta (deletion, microscopy) PMID:23697806
- sap61 (U2 snRNP-associated protein sap61): sap61delta (deletion, microscopy) PMID:23697806
- sap62 (U2 snRNP-associated protein Sap62): sap62delta (deletion, microscopy) PMID:23697806
- sgt1 (snRNP binding protein Sgt1): sgt1delta (deletion, microscopy) PMID:23697806
- sid1 (PAK-like GC kinase Sid1): sid1delta (deletion, microscopy) PMID:23697806
- sid2 (serine/threonine protein kinase (NDR family) Sid2): sid2delta (deletion, microscopy) PMID:23697806
- sid4 (SIN component scaffold protein Sid4): sid4delta (deletion, microscopy) PMID:23697806
- spb70 (DNA-directed DNA polymerase alpha subunit Spb70): spb70delta (deletion, microscopy) PMID:23697806
- spc7 (outer kinetochore KNL network protein, KNL-1 family member, blinkin, Spc7): spc7delta (deletion, microscopy) PMID:23697806
- spg1 (GTPase Spg1): spg1delta (deletion, microscopy) PMID:23697806
- spp1 (DNA primase catalytic subunit Spp1): spp1delta (deletion, microscopy) PMID:23697806
- spp2 (DNA primase large subunit Spp2): spp2delta (deletion, microscopy) PMID:23697806
- ssb2 (single-stranded DNA-binding protein Ssb2): ssb2delta (deletion, microscopy) PMID:23697806
- suc22 (ribonucleotide reductase small subunit Suc22): suc22delta (deletion, microscopy) PMID:23697806
- tbf1 (DNA-binding factor Trf1): tbf1delta (deletion, microscopy) PMID:23697806
- utp23 (rRNA processing protein Utp23): utp23delta (deletion, microscopy) PMID:23697806
- utp25 (U3 associated protein Utp25): utp25delta (deletion, microscopy) PMID:23697806
- utp5 (U3 snoRNP-associated protein Utp5): utp5delta (deletion, microscopy) PMID:23697806

Further genes annotated to more specific terms (55):
byr4 adk1 cut8 spf30 cwf10 cut7 rpb3 tfb1 psm1 sof1 mug135 bgs1 ssr2 rpn6 prp11 rpn11 rtr1 dbp2 rrp46 rad15 cut14 gtb1 nuf2 tna1 rrn5
utp10 mrd1 cdc12 kms2 tfg1 myo2 cwf26 cnd2 ntr2 cdc45 dea2 cdc13 rrp40 alp6 res1 dbp8 pol1 mra1 peg1 pdb1 sgd1 mcm2 sbg1 sap49 tsr1
prp28 rib1 tel2 nan1 rpb10
